# pyridoxine 4-dehydrogenase (NADP+) activity

Organism: Escherichia coli K-12
Source: Gene Ontology annotations
Aspect: molecular function
Evidence codes: IDA direct assay; IEA electronic annotation

Catalysis of the reaction: NADP+ + pyridoxine = H+ + NADPH + pyridoxal.

Genes annotated directly (1):
- pdxI (pyridoxal reductase): enables, IDA PMID:27941785; IDA PMID:32253339; IEA

Identifier: GO:0050236
Synonyms: pyridoxine:NADP 4-dehydrogenase activity
Parent terms: is a alcohol dehydrogenase (NADP+) activity
